secondary heart field specification (GO:0003139)
Mus musculus, miEAA, GO Annotations indirect mature

microRNAs (27):
- mmu-miR-106a-5p
- mmu-miR-106b-5p
- mmu-miR-1192
- mmu-miR-124-3p
- mmu-miR-133a-5p
- mmu-miR-140-5p
- mmu-miR-142a-5p
- mmu-miR-146a-5p
- mmu-miR-154-5p
- mmu-miR-17-5p
- mmu-miR-20a-5p
- mmu-miR-20b-5p
- mmu-miR-223-3p
- mmu-miR-24-3p
- mmu-miR-26a-5p
- mmu-miR-27b-3p
- mmu-miR-327
- mmu-miR-340-5p
- mmu-miR-344d-3p
- mmu-miR-344e-3p
- mmu-miR-369-3p
- mmu-miR-374b-5p
- mmu-miR-410-3p
- mmu-miR-495-3p
- mmu-miR-5101
- mmu-miR-541-5p
- mmu-miR-93-5p
